Organism: Mus musculus
Source: PathWhiz, Enrichment Map gene sets
Note: members projected from human orthologs

Genes (10):
- Oplah (5-oxoprolinase (ATP-hydrolysing))
- Gsto2 (glutathione S-transferase omega 2)
- Gpx1 (glutathione peroxidase 1)
- Casp7 (caspase 7)
- Gss (glutathione synthetase)
- Anpep (alanyl aminopeptidase, membrane)
- Gsr (glutathione reductase)
- Gclc (glutamate-cysteine ligase, catalytic subunit)
- Ggt6 (gamma-glutamyltransferase 6)
- Gclm (glutamate-cysteine ligase, modifier subunit)

Pathway: 5-Oxoprolinase Deficiency
Identifier: PW000476
